# mitochondrion localization

Organism: Homo sapiens
Source: miEAA, miRPathDB GO Biological process mature

microRNAs (1):
hsa-miR-99a-5p
